GO term: regulation of dendritic spine development
Species: Xenopus tropicalis
Database: Gene Ontology annotations
Description: Any process that modulates the rate, frequency, or extent of dendritic spine development, the process whose specific outcome is the progression of the dendritic spine over time, from its formation to the mature structure.
Identifier: GO:0060998
Parent terms: is a regulation of developmental process
Regulates: regulates dendritic spine development
Child terms with annotated genes: positive regulation of dendritic spine development (6)
Aspect: biological process
Evidence codes: IBA biological aspect of ancestor; ISS sequence or structural similarity

Genes annotated directly (4):
- arf6 (ADP-ribosylation factor 6): involved in, IBA
- arf6.2 (ADP-ribosylation factor 6): involved in, IBA
- cpeb3 (cytoplasmic polyadenylation element binding protein 3): acts upstream of or within, ISS
- fmr1 (fragile X messenger ribonucleoprotein 1): acts upstream of or within, ISS

Further genes annotated to more specific terms (4):
- dbn1 (drebrin 1)
- dbnl (drebrin like)
- llph (LLPH)
- LOC101734770 (mucin-2-like)
